Organism: Homo sapiens
Source: Gene Ontology annotations
Aspect: biological process
Evidence codes: IBA biological aspect of ancestor; IDA direct assay; IEA electronic annotation; IMP mutant phenotype; TAS traceable author statement

Genes annotated directly (8):
- ACADSB (acyl-CoA dehydrogenase short/branched chain): involved in, IMP PMID:11013134; IEA
- DBT (dihydrolipoamide branched chain transacylase E2): involved in, IEA
- BCKDHB (branched chain keto acid dehydrogenase E1 subunit beta): involved in, IEA
- BCAT1 (branched chain amino acid transaminase 1): involved in, IBA; IEA
- ACAT1 (acetyl-CoA acetyltransferase 1): involved in, TAS PMID:17371050; IMP (occurs in fibroblast) PMID:1979337; IMP (occurs in fibroblast) PMID:8103405
- HSD17B10 (hydroxysteroid 17-beta dehydrogenase 10): involved in, IDA PMID:18996107; IDA PMID:19706438; IEA
- BCAT2 (branched chain amino acid transaminase 2): involved in, IBA
- BCKDK (branched chain keto acid dehydrogenase kinase): involved in, IEA

GO term: L-isoleucine catabolic process
The chemical reactions and pathways resulting in the breakdown of L-isoleucine.
Identifier: GO:0006550
Synonyms: isoleucine breakdown; isoleucine catabolism; isoleucine degradation
Parent terms: is a branched-chain amino acid catabolic process; is a proteinogenic amino acid catabolic process
